Organism: Sus scrofa
Source: Gene Ontology annotations
Aspect: molecular function
Evidence codes: IBA biological aspect of ancestor; IEA electronic annotation

Genes annotated directly (6):
- GBA1 (glucosylceramidase beta 1): enables, IEA
- GBA2 (glucosylceramidase beta 2): enables, IBA; IEA
- GBA3 (glucosylceramidase beta 3): enables, IEA; IBA
- LCTL (lactase like): enables, IEA
- LOC100625807 (lactase/phlorizin hydrolase): enables, IBA
- LOC100625897 (lactase/phlorizin hydrolase): enables, IBA

GO term: beta-glucosidase activity
Catalysis of the hydrolysis of terminal, non-reducing beta-D-glucose residues with release of beta-D-glucose.
Identifier: GO:0008422
Synonyms: beta-D-glucosidase activity; beta-glucoside glucohydrolase activity
Parent terms: is a glucosidase activity
Child terms with annotated genes: steryl-beta-glucosidase activity (2)
